Organism: Homo sapiens
Source: Harmonizome dataset GAD Gene-Disease Associations
Set type: disease
Association: gene-disease associations curated from genetic association studies
Measurement: genetic association by data aggregation from genome-wide association and other genetic association studies

Genes (1):
MLH1

Set: hereditary non-polyposis colon cancer.
Hereditary nonpolyposis colon cancer (HNPCC) is a cancer-predisposing condition characterized by the development of colorectal cancer (CRC), endometrial cancer, and various other cancers (such as malignant epithelial tumor of ovary, gastric, biliary tract, small bowel, and urinay tract cancer) that are frequently diagnosed at an early age. Two types of HNPCC have been reported: Muir-Torre syndrome and non-polyposis Turcot syndrome (see these terms). (Orphanet Rare Disease Ontology, Orphanet_144)
